Organism: Homo sapiens
Source: ChEA3 tissue library, lung
Content: genes co-expressed with the factor in samples of this tissue

Co-expressed genes (300):
RPL29P12, SLC10A1, RPL23AP17, RPL32P33, RP11-113K21.1, RPS3P1, CTD-2623N2.3, ZNF736P1Y, RP11-97F8.1, DEFB133, AC027612.1, RP11-585K6.2, XRCC6P1, AC066692.3, AC080002.1, CH17-333M13.1, AC007387.2, RP5-882O7.1, HSPE1P2, TRMT112P1, AC007325.1, RPL23AP15, RP11-485M7.1, PTCHD3P2, TAS2R13,
RP11-775L16.1, RPL23AP61, RP11-738O11.13, SMCO1, MS4A5, LAIR2, RP11-298A10.1, RP5-1174J21.1, RMC1, IGKV1D-42, AL358852.1, COX4I1P2, RDM1, KLF2P1, AC073072.1, RPL23AP41, CTD-2036J7.1, CLDND1, LCE1A, OFD1P6Y, UNC119, RP11-114G11.3, RP3-369A17.2, CEP350, EVX2,
CTD-3006G17.2, CDCA7, CCNT1, CACNG1, RP11-1094M14.1, RP11-544A12.5, DENND4C, ZNF460, SLC22A24, AC004967.7, TENT4B, AC073072.7, STAG1, EEF1GP3, ERCC6L2, RPS8P6, RP11-218F4.2, RBM4, RP11-548B3.3, CCL28, RP11-156G14.6, HERC1, AC008280.1, LTN1, MKRN2OS,
RAPGEF6, RP11-124L9.1, VSTM2B, CTCF, STK33P1, AC087163.2, TERB2, SETX, ARID4A, RIF1, RPS2P44, AC131263.1, CFAP96, ADAM1B, ZNF451, HELZ, RPL21P111, RP11-466F5.6, MGA, R3HCC1L, CENPC, ATG14, MCRIP2P1, ZNF678, RGS9,
ZMYM1, ZNF782, UCHL5, RPL17P22, RPL23AP3, TUT7, ZNF292, PMP2, BDP1, ATRX, MCF2, RP11-630I5.1, ZNF417, PAX4, TPM4P1, ZNF644, UBE2Q2P2, DENND1B, LNPEP, LYST, ZBED6, GOLGA8Q, UBAC1, RC3H1, PHF3,
ZNF551, ST8SIA4, ARHGDIG, BCLAF1, HNRNPA1P4, ARIH2OS, TTYH2, AL353662.1, CHD9, RSBN1, RPL23AP78, BTAF1, USP9YP3, OR7E46P, KDM5A, XRN1, RP1-140K8.2, MAP1LC3C, ATM, PHIP, ATAD2B, GFRAL, RP3-363L9.1, ZNF326, RP11-606M12.1,
NVL, CENPM, NOTO, ZKSCAN7, HGFAC, JAKMIP1, CTD-3092A11.1, MYNN, FNBP1P1, RP11-744K17.8, MYCBP2, NECTIN4-AS1, SYNPR, RNMT, GAPVD1, ZNF407, RANBP2, RPL23AP43, ATF7IP, ANKRD36, ZDHHC21, MTRNR2L1, MTRNR2L8, SMCHD1, ETF1P2,
ZNF510, RO60, TIGIT, BRWD1, RPL21P17, ZNF254, RP11-307O1.1, RP11-111F16.2, CTD-2542C24.2, ZFP30, SP3, GCC2, GRID1, XPR1, SMG1P1, CCNG1, GOLGA8IP, IGHVII-28-2, LRRC37A3, TUBGCP5, HSFY1, MTRNR2L12, CD80, BIRC6, MCOLN2,
BMP2KL, LATS1, AKAP9, MGAT4EP, MED28P7, NCOA2, CCDC66, MED13, PTPN2, SLC23A3, UBR1, AL596220.1, MDS2, PIWIL1, ASH1L, FNIP1, CNOT6L, RBBP5, SMIM35, MYL10, RP11-210L7.1, MTND1P10, KRT17P5, FGF22, SLC5A3,
RARRES2P1, ATR, DMXL1, RP11-289I10.2, BLTP1, FAM78B, ZNF800, YTHDF2, PTPN4, AC002075.3, PEBP1P3, USP34, SMC5, SLC17A7, MKRN5P, KIF27, ZNF141, INVS, LIN7C, CNPY1, POMK, PLA2G2D, RICTOR, ZNF573, SCAF8,
RP1-261D10.1, ANKRD36C, RNF169, ARHGAP42P5, MKLN1, CHD1, SLC4A7, DPM3, RP4-809F18.1, AC159540.14, CYP4F30P, LIX1L, SETD2, ABCC10, RPL9P7, RLF, CNTRL, ATXN2, MARCHF3, RASA2, LRBA, ZNF16, VCPIP1, COG5, MSH3,
SP4, TMCO2, ANKRD36B, ANKRD12, KMT2C, RP11-631M6.3, SPICE1, TRAPPC8, ZZZ3, LMBR1, CHM, USP47, RNF19A, PPP2R3A, ZBTB24, TERB1, CRLF3, PRR14L, PPP2R5E, MTRNR2L11, ZNF71, NBEAL1, KDM4C, RP5-1028K7.3, MAP3K1

Transcription factor: ZNF484 (zinc finger protein 484)
